# Duodenum (part 5 of 6)

Organism: Homo sapiens
Source: Enrichr library Jensen TISSUES
Set type: genes or proteins expressed in a tissue or cell type
Resource: http://tissues.jensenlab.org/

Genes, continued:
CCDC112, PSMD9, RIPK3, C18orf63, PLPP3, RFNG, BPNT1, FNTA, PTPRC, GABRR2, WASHC2A, CSNK1G1, EDEM2, STAMBPL1, PIK3R1, INSIG2, POP4, EEF1AKMT1, UCHL5, BTBD6, JHY, PYHIN1, NECTIN2, NSD2, PTRH1,
TCF4, PALMD, KCTD17, BTRC, EVX2, CHCHD2, FAT1, PKHD1, UFC1, ODF1, NKAPD1, SYNJ2, ZNF395, TEP1, RUSC2, OR14A2, SWT1, TOB1, CDKN3, FAM21D, SLC16A5, SECISBP2L, ZSCAN32, APOBEC1, TRIM41,
KRABD1, RUMY1, STX3, CCDC142, LY6S-AS1, H7BYB4, SIX6, TASP1, RIMS4, XYLT1, CD8A, RETNLB, TMEM218, ZNF670, OLIG3, NEUROD4, NDC80, COIL, ZBED2, STAC2, C22orf23, ACOX2, CATSPERQ, BPNT2, H4C7,
LRFN2, SRP68, CBLC, KLHL33, NISCH, HMOX2, TGFBRAP1, SLC26A2, HTT, SUCNR1, SOFU1, SMYD4, PANK1, PNKD, MYRIP, ADAM19, LGR5, ADCY1, FSD1L, BYSL, ST3GAL5, POLR2J, MBTPS2, NDEL1, DGUOK,
ZNF382, RALGDS, CERS3, TUBB2B, RAB11FIP3, ZNF45, ARHGAP25, PRKCB, PGGT1B, LRIG1, WDR83, GADL1, PUS7, DMAC2, CLMP, TMEM106A, MSL1, MAGEA10, PPM1L, LAMTOR2, AGTRAP, QRFP, TNFSF12, MT1H, PKNOX2,
GUCY2F, GLT6D1, TRIM2, CXCL12, ALDOA, ERBB3, SPATA18, WNK4, APP, LCAT, ARHGAP17, LEAP2, FAM220A, OFCC1, ING4, MMRN2, ZNF48, MYORG, EMC3, CCDC9, TCF7, CD209, TPPP, POPDC1, LETMD1,
PHLDA2, COX8A, COL4A3, RPGR, LHB, HINT3, OBSL1, MID1, CHMP1A, HMCN2, PPP2CB, PIGG, PIGN, POU2AF1, MEOX1, AURKB, SEMA3G, CNNM1, EMC10, ELP1, TOMM34, PPDPF, TRAPPC2, RDX, UCK1,
P2RY14, KMT2D, AIP, DDOST, FREM1, MYO1C, DYSF, ATP2A2, NRBF2, THSD4, CR1, JOSD1, EIF4E2, ZKSCAN2, ZNF169, ZUP1, DNAJC30, MID2, NDUFAB1, RSPH10B2, PHETA1, LAMC1, UCHL1, GMEB1, ERO1A,
GRIK3, HSPB7, RBM38, GSTA5, AQP8, APLNR, HDAC6, WBP1, ZFYVE28, BPHL, RNF103, TENT4B, CX3CR1, PIP4P1, ANAPC13, SPCS2, SRPRA, NOA1, ZNF184, SCRN2, GAB3, BRD8, CCN4, INKA2, ABHD17C,
PHACTR2, ZNF80, LILRB2, SOCS4, HSD3B1, NR3C1, BRAF, PEX39, TMEM245, ZNF609, STX8, S100A1, DDIT4L, TRAPPC13, LENG8, WDR74, HAPSTR1, REEP6, VPS37C, C5orf63, FSTL1, YTHDC1, EPS8, SPIC, MTMR12,
CAPN9, DTNB, ILF3, GLMN, KRTAP3-3, TXNIP, APOLD1, OR9K2, PTGFRN, CHST8, CRIP2, TEX264, COL27A1, DOK1, AK8, DTL, LY96, IKZF4, CROCC, FSTL4, ZCCHC10, RBM42, AASS, NAT9, ACO1,
PDLIM4, NOMO3, BAG1, IFNA6, GABRA6, CCDC83, RCAN3, Q86VG7, SRPX2, MOB4, CCDC59, INTU, NOB1, OTOP1, HELZ, KDF1, PCBP1, RASA2, ASNSD1, TTC19, AGBL3, DMD, SART1, RFK, CCS,
LIPC, BIRC8, UBR2, GALNT15, CALML3, NCBP1, MTMR10, BOK, UBC, SLC6A17, MFGE8, NAALADL1, SMC2, I3L0A6, LRRD1, CDC23, ME2, TYW1, GOLM1, VAT1, FECH, CACNB2, ABTB1, PPBP, VTI1A,
GDA, COL2A1, SGCB, LRCH4, FAM234B, NDUFA1, KCNA5, ADAMTSL4, P2RX5, FBXO24, TMCC1, BATF3, CCR5, SLC45A1, FXYD6, PTGES3L-AARSD1, LTBP3, RPS2, TF, TIMD4, RGS6, QRICH2, IGSF3, CMSS1, SLC35G1,
HAPLN2, DUSP19, PRAMEF8, BMP2, HAUS3, ADNP2, LUZP2, ZGLP1, ULK2, GPSM2, ZNF268, DYNLT1, BLZF1, RGL3, NEDD9, KCNC3, STX5, HAUS6, MOB3C, FSCN1, PCDHB14, PPFIBP1, AGPS, MAP3K7CL, MYCL,
KLK10, NELL2, NEXN, CARD14, KLK1, CCDC88C, EWSR1, PIWIL1, LINC02908, STRAP, RNF126, GYS1, SPANXB1, CXCL16, WAC, ABHD15, PKN2, RNASEH1, DEPTOR, P2RX6, COPS4, RBAK, EMC7, TDRKH, SKI,
CDC42EP1, PHYHD1, SMARCA4, GNG5B, POLR1A, ARRDC4, NARS2, RAI1, SIGLEC8, ANKAR, RBBP5, GARIN5B, KLF14, CCNO, ADIRF, CCDC91, CYB5B, SRPK3, ATG5, EMB, SSU72, IRF2, PRMT3, LRRC37A2, CLIP4,
KCNAB2, SIRPB2, GOSR1, KCTD21, HNRNPA3, PDPR, LRTM2, ARHGAP15, NPHS1, ZFP30, MRAP2, CCT7, TEX19, C3orf38, ACSL1, LPAR1, TXNRD2, ZBTB34, SLITRK4, FBRSL1, SHANK1, EGF, ICAM3, SUMO4, KLHL18,
HENMT1, LAX1, TTC21A, ZNF71, SPATC1, SGTA, NUDT2, SKOR1, POGZ, SYNJ2BP, EDC3, CAMK2D, RFXANK, B3GAT1, DENND5B, ASCL4, MUTYH, RAP1GDS1, SERPINB8, OXA1L, ATOSA, BMS1, MIS18BP1, CDKN2D, ZMYND15,
TMEM14C, NRN1L, VDAC3, UTP23, CFAP126, UROC1, OR6C6, EPO, PCNP, DIAPH3, ITIH5, CARMIL2, PDZD8, DDTL, OTX2, ZNF157, BNIP3, NOS2, MRPL42, NAGLU, SPRYD7, OGG1, USP10, ADAMTS4, EXT1,
DIRAS1, APC, TCP1, PMFBP1, YY2, CGRRF1, SEPTIN7, HOXA1, PIGK, ALOXE3, BCL2L1, MPV17, HLX, PLPP1, ACY1, TXNRD3, RRAS2, CUL3, RFC5, HEG1, MSMO1, GCNT3, SZT2, BEND3, VEGFA,
CYP2E1, ACSBG1, IL11RA, CASTOR3P, ZNF180, ERAP2, HS2ST1, CA4, CEP162, SLC1A5, DNAJC19, CS, PARP12, GIT2, HES6, BDH1, ANKLE2, MIER2, CLEC18C, RPL35, FNBP1, UGT2A1, MIR1915HG, SOAT2, CLCN2,
MTCP1, SIK3, CCDC27, ASIP, STAB1, NPAT, MRFAP1L1, ANP32B, ZSWIM1, PSMC3, PROS1, NRBP1, KDM5D, DCAF12L1, GYG1, SLC35A3, GLCCI1, CAND2, PAN3, IFTAP, SFRP2, TOMM70, MTA2, NUCB1, GCG,
PRR23C, MYOG, HYAL2, RBM15B, PTPN18, PLA2G3, SNX21, SLC6A12, SLC10A3, ZNF691, BRD9, GATB, ELOB, KHDC4, FBXO48, IL7R, RHOG, ENG, ENO1, GPR34, ANXA9, CPAP, RITA1, ATG16L2, CCDC38,
PIAS4, EVA1C, DGKA, MRPS31, ABRA, BLM, SLC25A36, MAOA, OTULINL, CAMK2G, YY1AP1, MVD, CYC1, EARS2, CBX1, SLC25A33, POF1B, IL17A, TPR, TRMT61A, DOHH, NICN1, CCDC85C, RALGAPB, ZNF540,
MYOC, AIG1, PRPF40A, ELMO1, EP300, TMEM190, OLAH, SRP54, PDLIM3, SLC25A25, TECPR1, JSRP1, ACACA, NBL1, ANKRD28, EDIL3, RAC2, GINS2, TUBB1, SAR1A, B4GALNT1, TNIK, TRIM58, CTF1, CDK11A,
NHLRC2, LPGAT1, ZNF546, CENPN, CXXC5, ASAH2, KRT86, LIN7C, PLBD1, ZNF358, MIER3, SPARCL1, NR1H4, CAPN5, DALRD3, GPAT3, RBM33, SLC47A2, MNMIP1, HOXA5, VPS41, CKAP4, SLAMF9, NOBOX, MAGEE2,
FLNB, S100A7P3, PNLDC1, FIRRM, SCAPER, ABCE1, DOT1L, RADX, CFH, ARFGEF1, PSMA8, UGDH, SLC6A19, EPOP, C1orf216, PHB2, AKAP1, ITGA2, SLURP1, CLPP, PSMB3, GSE1, PCDHGC4, FMO2, CLDN18,
LMOD1, GHRH, KLHL12, HNRNPM, ATP5F1EP2, PGAP4, PDCD10, SPATA32, SLC43A2, DUSP6, DEFB129, CEACAM21, MUC5B, ERG, BCL2L10, DICER1, XPO1, USP39, TUFM, MAP2K2, SRI, IDI2, B4GALT4, FUT9, CCR10,
SNRPF, PRR4, LILRB4, CFAP141, LRRN2, LAP3, DUSP16, VSIG8, GPKOW, GK5, NHERF4, HSPE1, POTEE, PLXDC1, CLDND2, ANAPC11, ZDHHC4, ANKRD30A, RWDD1, CPQ, OPALIN, MYG1, RBMX2, MTERF4, RPS28,
SYNJ1, WDR82, DPY19L1, C5orf34, SH3BP5L, CD109, ZMYND8, WIF1, CCNT2, DCLRE1A, CALHM3, CFAP251, PDE9A, SNF8, CMC4, ST7L, SF3B5, CLIP1, ETV6, PTGIS, CIROZ, FAM13A, TP53I3, POMT1, GMEB2,
MOB2, GPATCH1, LARP6, RHOC, IP6K2, GUSB, DKFZP667F0711, R3HCC1L, EVPL, COL6A5, C5, TSPAN9, NFYB, PTPN1, TMEM80, ANKRD52, DNM1L, SNRPD3, CIPC, CHMP2A, USP13, NRBP2, PAQR4, PSKH1, CFAP47,
SMURF1, PCSK2, UCK2, TBP, CDX1, ZDHHC15, TRMO, ALG10B, PSMD1, DCN, HMMR, ZNF613, LRRC34, HS3ST1, SERPINF1, SLC2A14, GYPA, NAALAD2, CXCL10, XPNPEP3, G0S2, SRSF1, PSMB6, MAP3K20, NDE1,
DHRS3, PDX1, SARAF, CROT, TMEM69, SUCLG2, DPPA5, POP5, HHEX, PFKFB2, MRPL50, CGB8, BLCAP, MIEF2, SLC35B3, RAB9A, LINC01555, ZCWPW2, SMAD6, C1orf35, EHD2, ARL5B, ARHGEF2, AFG2A, WASL,
SCUBE1, RBM17, SFSWAP, TLDC2, CDCA2, FAM89B, ATP1B4, WDFY3, DDIT4, C19orf48P, GTPBP4, CCDC149, ITM2B, ADPRS, KIFC2, HTRA1, BEST4, PGBD4, RARS2, ZNF160, PELO, NAB1, DMP1, CXCR1, THAP7,
H2BC5, FUOM, CD96, TACR3, CYCS, PGR, SYNPO2L, ADH1A, DYNAP, NTPCR, CENPH, CLDN4, ARHGEF33, PEBP4, TP53INP1, METTL3, CTHRC1, HHLA1, RNF115, RNF31, CTSE, NUP88, COXFA4L3, MGRN1, ERC1,
KLRG2, IRAG1, GMFB, NRDE2, TBC1D17, HS6ST1, TRAF3, RBM10, SAMD5, FBXL4, EMP1, EP400P1, TCEAL8, DNAJB9, GUCA2B, RGS4, SPTLC2, IL13, SVIP, PARL, ANXA10, CCL4L1, HOXC8, PLP2, LMTK1,
RPS29, PPP6C, TUT7, ZBTB2, ZNF549, PRDX3, OAS1, DCTN6, RPP14, SLC38A6, HIGD2B, SMCR8, LLPH, CCN2, TPBG, MIPOL1, HDGFL3, TRIP10, CCDC6, SLC71A3P, TIPE2, MAPK7, LRRC15, CCDC174, ABHD18,
MME, PRMT9, KRTAP2-3, ARAP2, ZSCAN31, RACK1, ATP10B, AGMAT, IFIT2, RBM23, HDAC2, MRPL23, SLC35E3, INSM1, NGLY1, PPP1R3B, TFEC, COPS2, CCDC28A, OCIAD2, TRRAP, RAB27A, ARB2A, FADS1, ARHGAP45,
AP2S1, MS4A4A, SH3GL2, USP54, GATAD2A, PUM1, MRPS33, PCOTH, IDUA, PAOX, SELENOT, AKAP8, OR2A4, MSX1, GJB1, GLT8D2, NPC2, ESD, NUDT17, GADD45B, ZNF341, CNOT11, SNUPN, LIPT2, GPR158,
MBTPS1, PIK3R4, ABL1, TMEM106C, POLR2J3, SASS6, CDADC1, BDNF, KIF22, NXPE3, ALDH1A3, STX17, KCNK16, DHX57, ARHGEF11, DCAF12L2, ZNF419, ITGB2, FCF1, IGFBP6, ZNF25, TEKTIP1, LYSMD2, SOCS7, RAB5IF,
CACNG1, ASIC3, SREBF1, GTF2IRD2B, POLR3D, DNAJC17, CYRIA, GAGE12J, RPL18A, SURF6, CYP2D6, PLEKHG2, IL33, PTPN11, PRR13, RPL22, LOC100996485, C1orf198, TFEB, OR8S1, C17orf67, ZNF891, SLC2A1, ECHDC2, FBXL5,
SERHL2, CCDC140, NOPCHAP1, SERPINA1, ALKBH5, C15orf62, ETF1, LRRC1, NOMO2, CTSZ, PIK3CD-AS1, COL18A1, ARMCX5, CDS1, TTI1, SLCO2B1, STXBP4, KBTBD7, ARHGEF1, ORC6, HCRT, SLC6A15, H7C1X1, KY, IGSF9,
LFNG, LINC02693, TNK2, FH, FUS, AP2A2, PLBD2, PAFAH2, PDP1, PARN, JAKMIP3, CTH, MYLK, ARCN1, AHCYL2, CYS1, TMT1B, TBC1D3B, GAPDH, FPGS, COQ3, FKBP2, SMYD2, CIMAP2, REX1BD,
CENPBD1P, IL33R, TSR1, ZNF675, FIMP1, MED13, SPRY3, OSTC, PIN1, THOC6, ATP5F1E, MRPL41, SLF1, IRF6, SMARCD1, ANKRD61, SPAG7, FAM110D, CDC14B, AFMID, ALDH6A1, ZNF513, USH1C, PRICKLE3, POLD3,
PTPN5, RNF168, POLR1G, CEP19, SCUBE3, DACT1, SEBOX, IFITM3, PIM1, MKS1, ADRA2A, CHPF, ASB13, ITPRIP, USP40, GLYR1, THOC7, ATG4B, EMILIN1, RUSF1, AOC1, SYNC, APOOL, SPMIP4, SAMD1,
CTDSPL, DHX15, CPNE8, LIMD1, NUBP1, CCDC80, GABPB2, OR4P4, RTF2, CCDC7, HSD17B12, EAF1, TARS2, TDP1, CENPT, RIMS1, ADGRG1, SDC2, C18orf54, RHBDD2, LCMT2, CYP24A1, CNNM3, ALOX5, DSN1,
SLC66A3, GMIP, HEATR5A, RPL12, PAG1, SEPTIN14, SIRT3, MELTF, GSX1, NAA10, ITPR3, C1orf50, GSTM2, OPTC, CNMD, PRDM14, MAP7D3, NBEA, THADA, WDR53, SOX18, EPN2, TRIB1, FCHO2, ANKRD33,
LINC03122, CEP128, RPS20, FAM24A, FBP2, DCAF4L2, AP2B1, C1orf52, VEGFC, PPP2R5C, RIC1, R3HDM4, YDJC, HS3ST3A1, DNAI3, NFE2L2, NBPF3, JAKMIP1, DEFB1, GPAM, WDR4, SLC12A2, THAP11, SCG5, RAB11FIP4,
GJB5, JMJD4, CTTNBP2NL, CCDC126, SYT14, ELMO2, TGFA, CNKSR2, KCNF1, IL25, PRAG1, SIPA1L2, GMPPA, CFC1B, STYK1, C10orf67, EHD4, LHFPL6, GLYATL2, MNX1, WNK2, MEGF11, ERLEC1, BCL2, POFUT1,
TMEM205, CCDC71, LYVE1, RFLNB, EPRS1, TSEN54, PSMD14, FBXW9, RGS12, C1orf220, NR2F1, CLXN, PIWIL3, RPS4X, EDEM1, MLYCD, COG2, DIMT1, HMG20A, QTRT2, CSGALNACT1, RASD1, LAMB3, FHOD1, MRPS27,
UQCC3, CFAP54, LSG1, RTN4, MBD1, KDM5B, ATP5PF, SRPK2, ZNF420, PLVAP, RPL36A, LINC01560, ZNF682, RHBDD3, ZNF714, NQO1, SPRY1, FRMD5, LHFPL1, CST8, PXT1, BTG1, SRC, HLA-DRB5, ARMC10,
TMEM120B, PRRT1, CEP85, KRTAP22-1, MAN1A1, VCL, MBOAT1, SYBU, RAB4A, TIMMDC1, GSK3A, PIF1, OLFML1, C7orf25, PHF8, AK4, NT5C, EXOSC6, TMEM135, DET1, KIAA0319, NPFFR2, RNASE7, TAF8, GCK,
DYNC2I2, FXYD4, RER1, NUCB2, SLC15A4, TM7SF3, ZBTB7A, IL1R1, USP11, MAP4K5, ZNF19, IGSF22, XXYLT1, CCDC146, AMACR, DLAT, SH3RF2, OTOP3, CHLSN, RRM1, CCBE1, COTL1, BCAM, PGLYRP1, TBC1D7,
HGF, DCK, MLN, PTGER2, SCAMP5, CELSR2, BACE2, VMAC, NALF2, EYA4, HSBP1, ACSBG2, LAMTOR5, INHA, IPO13, FOXN3, COMMD7, PTPN14, VPS13D, CAPN10, OTC, CHN2, NOL3, SCAI, LRRTM2,
REXO4, ZNF721, TST, MMP2, USP30, YKT6, ERO1B, KDM2B, PSME4, NEO1, SLAIN2, TBX5, SAMD11, CASP2, VEZF1, PDK1, ONECUT1, SMAD7, SCARA3, PCNX2, PKIG, SEPTIN5, ATP11AUN, ABCA8, TMBIM6,
INO80E, ADAM32, PILRB, CHCHD4, STAC, PEX14, FUZ, PHF6, IGFBP7, PDZD7, MFSD2B, NTAN1, LDLRAP1, MAP9, KIF19, RNF220, FAM53A, NFE2L1, CHD6, ENKUR, SELENOK, TPPP2, BRICD5, HOXA3, OR2T10,
TRIM46, RASGRP1, SNRNP70, CA5B, RBL1, SAXO1, GPR62, SEMA3D, TMEM139, POTEF, DUSP13B, TCAF2, C9orf152, ZNF585B, WASHC5, CDKN1A, DAPL1, IFT43, CELF1, PLXNA2, GPATCH4, EFEMP2, PPP4R4, SPMIP9, ZNF112,
ATP6AP1, SLC9C2, NARF, MAPK1IP1L, ERBIN, ARMCX6, FYRD1, RPL10A, PFN4, VEPH1, ASXL2, STBD1, SC5D, HLF, POLQ, CYP1A1, LIX1, VAV3, MTFP1, SEZ6, WDFY1, THAP2, RASSF9, USF3, OTUD6B,
BEX5, AIDA, CPB1, LIAT1, SPATA9, IL1RAPL1, MRI1, SLC16A10, RPN2, ATG12, TDRD12, CORO1B, DDX49, ATP5MC1, JARID2, CWC27, SRPX, ARHGAP4, SIX5, SAMTOR, PRDM5, ITGBL1, ATXN2, NPY, PPP4R3B,
RORB, BBS5, UNC13B, SRSF3, PNPLA1, ZBTB48, PSEN2, NPFF, SPINK7, TCHH, INTS2, NPVF, ANKRD7, PLOD2, FOS, MAGEB1, NEFM, TRIM23, PDHX, C1QTNF9B, INTS5, CDC20, MIF, CHAF1B, SOX11,
ADAMTS2, ANKRD54, DDX1, SACK1E, ZNF490, TIMM17B, ZNF444, ZNF789, SYPL2, MMP28, DPP7, OSER1, IL1RAP, RAB34, CYP11B2, HIP1, SNRPD2, TUBA1A, FP15737, GPR161, ELAPOR2, ZNF785, SLC2A3, ZC3H12D, NDST2,
FN3KRP, USP21, CRKL, PTTG1IP, SBF1, B3GALNT1, PRPF6, MAGEA4, RBBP4, FAM161A, SIGLECL1, KANK4, TM2D1, PPP1R3F, P4HTM, I3L0H9, F5, E9PBC9, IFT38, IFT20, FERMT2, LTBP2, TMEM229A, PRRT3, FBXO44,
TNNI1, YBX3, SCLY, ISOC1, DCAF8, NF2, GTF2IRD2, PPP1R3D, SLC35C1, LGI2, USP42, ATG10, ZNF367, DCSTAMP, CHD7, CLCN7, OPRD1, CHST15, NET1, UQCRC2, ANO2, RPRD1A, ESYT2, NHS, FN1,
NFKBIB, PLAC9, DUOX1, NPTN, SLC25A6, STK33, PRKX, EDN1, PAPOLG, PRELID2, VBP1, ZDHHC21, SPATA12, TGM2, PPP2R3A, LOC100288966, SLC31A2, PNPLA2, C11orf24, CEP63, ALG2, STC1, KCTD13, POFUT2, USP14,
FAM209A, ZNF232, SLC30A9, ARFIP2, APOD, RAD50, NFKBIA, FAHD2B, ABHD10, Q6ZRL6, ABHD8, COG7, PTK2B, CIMAP1B, MYO3B, NRSN1, ATPAF2, ADPRM, RPS8, SSX2, NCBP2, SCIN, PKDCC, CHPF2, TRIP11,
NHERF2, LRP12, HTR1A, IKZF3, ADD2, RPL29, ELF2, MT-CO3, TRUB2, PRDM15, PKHD1L1, EGFL7, WAS, MEGF6, LRP3, SCAMP2, HCFC1R1, PIGM, CRACR2A, COL8A1, GPX3, PRUNE2, PAWR, IL18RAP, LRRCC1,
EPB41, ARFGAP3, SMARCD2, NAPSA, GSTM3, TTC39A, RNF40, CEPT1, CDK19, TNFRSF14, TEX11, MLLT11, RHOXF2, PRKD1, DNAJC24, HUNK, TRIOBP, ZNRD2, SNRNP27, IL12RB1, C6orf58, DDX25, H2BC9, LIPG, NIPAL2,
YT011, DAND5, NXF1, BDKRB1, MPPED2, RBBP8, HOXB2, ADGRG6, PCBP2, CCDC68, CNKSR3, LPAR5, H2AX, DCLRE1C, PBXIP1, DHRS7C, SSX3, GPR45, PPRC1, ANKRD45, EBPL, SNX2, SIPA1L1, DSC2, HDC,
IL21R, CCKBR, PSME3IP1, TMEM184C, CAPN13, PLXNA3, EXOC4, ZDHHC17, SLC35B2, MORN4, CRY2, PDCL3, SLC39A8, GABPB1, G3BP1, FBXW2, RPS4Y1, DLX4, AOC3, SLC25A24, EXT2, AIFM2, LINS1, BCAP31, PBX4,
TRIB2, CNTNAP3, IFITM2, ZC3HAV1L, C17orf75, LPAR6, MINAR1, ULK4, ADAT2, CTSW, SPINT3, TOGARAM1, ABHD13, BBX, FRA10AC1, SUFU, SH2D7, BRWD1, FOXP4, WNT3A, IZUMO2, TMSB4X, IL10RB, SI, STAT1,
MYC, DRICH1, SNX18, LRRC57, SCARB2, NIPAL3, TEDC1, UBE2J2, SERPINF2, MAPK3, TWSG1, XPO4, ZSCAN29, PCBP3, MINPP1, ISOC2, CDYL2, NEMF, CLDN9, PAQR5, ZBTB5, ZCCHC8, NSF, PCLO, ZC2HC1C,
ANO8, UGT2B11, PC, LIN7B, OXR1, ALMS1, ABCC9, DAPP1, CACNG5, CYP2A13, TIPE1, HTR4, PACSIN1, CETN2, THAP6, CYP11A1, CNN1, ZNF347, CHMP6, LBP, ABCC4, PDCD1LG2, C5orf22, SAP30, POM121L12,
STOX1, DNAI4, ZNF805, PLCD1, PLCD3, ADGRL2, CYP11B1, MICALL1, HOMEZ, UBOX5, RPL17-C18orf32, TNFAIP6, TNNI2, CDCA7L, TTLL7, PHLPP1, CAMTA2, C11orf86, SYT16, SLC22A14, CDC42BPG, BCAR1, NCOA1, FAM120A, KRTCAP2,
POLR3F, KYAT1, SMG1, WNT7A, HHIPL1, HOXB4, ZNF335, SPSB1, CDC34, LDHB, F2Z353, MAP3K13, COXFA4, ELP4, AOAH, LRRC26, C8orf33, ARHGEF17, GDF11, LRCH3, GEMIN8, VAX1, RCC2, UNC119B, NKPD1,
CCDC182, ITGB7, ALPG, ZBTB4, YWHAQ, RCN3, APLF, LOC100653515, SUCO, NAB2, RND3, CD300E, MTM1, ADCYAP1R1, PGK2, BPIFB6, ULBP2, MLXIPL, MORC2, CXCR3, CAMP, BRI3BP, SPDYE4, HNRNPU, ATP5F1B,
NAT8, FLT3LG, NETO2, ZNF165, MED19, CPT1B, ATP6V1F, TRIM66, HSPA6, PRR23A, ADAR, BTBD8, CA3, SYN3, MSTN, PODNL1, GTF3C4, CHMP4C, GATAD2B, ARHGAP12, GP6, UTP18, GNB1, DZIP1L, BAIAP2L2,
WNT8A, MICAL2, SPG21, CT45A2, SUSD2, FAM131B, NIT2, ATP6V1B1, C9orf43, NUCKS1, PARD6B, TESC, TMIGD1, SCAF1, ZNF213, BICD1, VPS13C, TSPAN11, MADD, AP1B1, WIPF2, SLC5A4, INTS11, CNDP2, ARG1,
AJAP1, MIS18A, KLHL36, CLP1, CAMK1G, CEBPZ, PNCK, ALKBH2, PEAK1, ADAMTSL2, FEM1B, AGFG1, TDRD5, ADGRF3, MRPS28, ODAD2, TMEM248, MYOM3, UAP1, SH2D1B, SPATS2, PKP1, RAB28, AHCTF1, MRPL55,
PRIMA1, GJD3, KDM4E, TMEM11, FAR2, SMPD1, PEX1, MAGEB18, GFUS, MSI1, AMY2A, MBNL3, TSHZ3, MYO6, AGBL4, STX18, PALM2AKAP2, RIOK1, NNMT, NR1D2, VEGFB, CCDC97, RTL5, INA, ARFGEF2,
KLHDC4, LOC101060440, HHIPL2, NNAT, PDS5A, RANBP2, CCDC163, PCGF1, SIRAL1, TAF15, AKIRIN1, CPSF1, C21orf91, EPSTI1, FBXL14, EIF2D, DPP9, TRMT44, RAD21L1, LCT, DIP2A, ETV7, YI029, GUCY1A2, NECAB3,
RUVBL1, SFMBT1, SLC25A42, MTF2, C2CD3, CPLANE2, CXorf38, NT5DC1, USP20, TSN, ZSWIM3, RNF113A, CCDC122, MAST3, CCDC178, SLK, PUDP, LHPP, ATP5PD, KRT82, CYB5R3, HERC2, SHC2, KLHL17, WDR43,
POLR3B, MIB2, TIMCC, ERI1, FBXO4, TMEM198, MYT1, AHSP, TGFBR2, CST7, DST, PHOSPHO2, FNDC5, EPS8L2, PTPRA, GON7, CIBAR1, RPGRIP1, CHD2, PCDH17, GTF2E2, SLC22A5, COL14A1, LOH12CR2, REEP3,
MUC4, ACER2, SFT2D1, TMPRSS4, DLX2, GPR137B, TEFM, GEMIN2, SF3B2, MTF1, TPRKB, SPAG5, FAH, ICE2, ZNF197, TLE5, ZNF302, CALML4, HOGA1, PPFIA1, KRT40, PRAMEF19, CIC, TMEM63A, NSMCE1,
CD300LF, NR2F6, ASRGL1, PNMA8B, TRAPPC14, MCM7, AVPR1B, DISP2, EXOSC8, MST1, ATXN3, RPP38, TNIP1, OR1Q1, ANKFY1, ZNF846, RPS6KA5, RPL5, SIRPG, KRT19, CDKL2, CELA2A, NCOA6, FBLN7, CIZ1,
RPRD2, FBXO45, ZNF706, SLC9A5, SLC10A4, SRRT, CEND1, RTN1, ADPRH, ZNF787, UBXN11, PTBP3, IFNE, SENP8, LOC100132247, PRKCH, REG1B, NR2F2, TCF7L2, ZFHX2, PDE1A, KIFAP3, RUFY2, DNAJA4, OSBPL11,
HCN1, CDC73, PSMG3, PACS2, MAB21L3, FCER1G, BLOC1S4, CPNE2, NCDN, FAM178B, RFX3, MORC4, RPAP1, MSL3, CD74, CAMKV, B4DUG6, ABHD12B, NUDT7, MAP3K4, PREX1, ZMIZ2, FASTKD4, CFAP65, ZNF823,
ADAMTS3, DEFB108B, D6RHG8, FLNC, SLC15A3, NCOR2, PLEKHG1, ANKRD35, ZC3H12B, TMEM151A, AJUBA, PRPF19, SDHB, AMZ1, MIS12, BUB1, ANKS6, CFAP36, SUCLG1, ZNF596, CHDH, ERCC4, LOC101060101, ODAD1, CD300A,
WSB2, SNX17, HYI, SRGAP2, GOPC, C8orf82, TMEM273, DENR, GPS2, PIK3CB, FAM13B, NUDT5, ZNF75A, ENSA, SNX11, DLGAP4, FAM3D, TPM4, B3GNT5, RAP2B, MUC1, SLC25A46, DSTN, ISG20L2, IRAG2,
RNF181, MT-ND4L, H2BC12, SLC9B2, TRIM54, TTC4, PTPN12, FOXP2, PCDH9, FAM171A1, SRSF10, ATOSB, MBOAT7, LOC100996378, OR51D1, ZSCAN1, PNPT1, GFRA3, FCRL3, C9IZ59, WASF3, MMP16, NUP35, PITPNM2, CDC123,
SHISAL2B, DDX53, PCGF3, TRIM42, EMCN, LDHD, CTNND1, SLC4A1AP, RAB11FIP5, ZC2HC1A, ZNF812P, MYH15, STXBP3, ITLN1, FBXO30, SASH3, CTBS, LMBR1, BAK1, ZNF266, TBC1D26, USP16, PTGR3, C22orf46P, CACNA2D1,
MARCHF7, PPP3CC, TRIM44, TTC32, PCDH18, KANK3, ZNF92, RAB3GAP1, CEP295, DLD, D3DNK7, FGD6, FAM117B, SERBP1, DTNA, FAM124A, TMEM161B, MYL12A, RHBDL1, ZNF503, SLC25A32, PCED1B, FUT3, SLA, UHRF2,
TCEAL1, QRSL1, CDC25A, SLC24A1, BEST1, PAFAH1B1, GPM6A, HIPK2, RTCA, BMF, COL21A1, PIR, NMNAT2, SAMM50, PTGES2, FBXO21, PCDH11Y, DKK1, ACOT11, CRLF1, WNT16, DNMT3L, ASCC2, SQOR, OOSP2,
RPL26, DACT2, C14orf132, CTRB1, JPT2, TTLL4, ACVR1B, PCCB, NOP9, RAB6B, FANCL, MROH8, EN2, NFATC2, AMPD1, NGB, NAP1L1, SORCS3, ZNF860, BAIAP2, SLC7A7, COL13A1, PTPRE, SIGMAR1, PAX2,
BOLA1, CCND1, FRMPD2, ZNF782, LRATD1, DYNC1H1, PDGFB, SLC34A1, FAM50A, BCL6, IFNB1, COL4A6, PRKACB, KIFC1, NFKBIE, TAF11, PGRMC2, MTRFR, SLC9C1, INPP5K, IL36B, GORAB, WARS1, GGTLC3, IMPACT,
AGO3, HK3, GNE, NAT10, C9J9V8, PLAU, COX5B, IMPDH2, WDR33, ELOVL3, SGCZ, SLC38A11, OR5T3, RNF7, TBCB, DCLK3, TAF1, MINK1, FAM47E, SUB1, GALNT8, CCDC93, AFF3, NUDT13, PRR23E,
GBP7, GAA, YIF1B, MRFAP1, FKBP15, SHF, PRAMEF7, FZD1, NTS, SHC3, RPL19, KANSL1L, PEF1, CYP46A1, TMEM63B, RGP1, COG4, ARID2, ADGRF1, DHTKD1, CASP4, DKK2, ZNF248, COL6A3, ACTG1,
EIF1AX, ZG16B, P2RX1, MFSD6L, ARL8A, CRNKL1, ARHGEF7, PASD1, RGL4, C11orf65, RFT1, CD163L1, TM9SF1, GDE1, MPG, HECA, DHX30, CYB5R1, ZC3H18, NAP1L5, RHBDF2, CLDN10, RASD2, CRCP, DUSP14,
NCAM2, NOL6, STK25, TARS3, FGFR1OP2, METTL27, MCC, IGF2BP3, GPR101, YY1, OGFR, A2BGT6, GLUD2, NTRK2, ZFP3, CLINT1, UBA3, PEX3, OXLD1, PAX6, TJP3, SRSF9, TGIF1, RPS13, EHBP1,
PPT1, KCNH2, UBA5, ICAM2, FIP1L1, ZNF274, DOCK8-AS1, GNB1L, CACYBP, TMEM238, LAMP3, GIPR, TIRAP, RPF1, LAMC2, TMEM138, ESR2, WFIKKN2, IRX6, CCT5, TBC1D9B, KCMF1, MERTK, LRRFIP2, ENTREP1,
D2HGDH, TOR1A, EBAG9, CDHR3, RRAGD, TSEN34, CRY1, PKM, TFCP2L1, DDX52, TIMM10B, GPER1, ACP7, KCNJ5, E2F1, MOCS1, IPCEF1, ZNF24, APMAP, SDHAF4, BICD2, CGB7, CIB4, HOXC11, BACH2,
ERC2, SRMS, OR52I2, TXNDC5, ERCC1, KRR1, LDB2, METTL15, RRAGA, CERK, RPL41, CAPNS1, CORO1C, EIF3G, ATP5PO, ACTR3C, RBSN, RBIS, ABCC10, FAM241B, SNAI1, CCDC88B, HAUS7, PCARE, LIN28A,
DOCK11, ATAD2B, EMP2, OTOL1, AGGF1, EML4, BTBD9, SLC12A6, POPDC3, PYROXD2, FUCA2, NT5C3A, SPG7, PLAUR, TMEM176A, KCTD3, WDFY2, PRMT7, BIN1, OSTN, RASGRP4, APEX1, TMEM100, METTL17, PBRM1,
TUSC3, EVL, CCL21, ZNF771, DTX3, PDE4C, TEX9, PDIA3, ZNF548, GGTLC1, SNX31, AKT3, FCGR3A, NDUFA6, GPC6, DPAGT1, ZFAND6, KHDRBS3, KCNJ12, TSSK4, RAB5A, C18orf32, FRS2, ATL3, WWP1,
ZSWIM4, NOP10, PPP1R1A, E7ENX8, BTC, NXN, GPR146, ADAM9, TRIM59, GPATCH3, MEF2D, SIPA1L3, AIFM3, SLC25A30, TESMIN, IRF5, ARHGAP5, LDB3, RIMOC1, CTXN2, ASGR1, EXOC3L1, TTC22, NDUFB5, SEC16B,
PURA, IGFL3, ZNF385A, YP021, GPR176, OBSCN, TRIP12, CENPU, CHRNA10, VSIG1, ZNF20, FANK1, TCP10L, H7C2C1, GTPBP8, ANKIB1, PIK3C2A, SAPCD2, CSTB, SIPA1, S100A4, ADCY8, SYCE1, PRKAG2, KLF8
